GO term: cardiac muscle cell proliferation
Species: Macaca mulatta
Database: Gene Ontology annotations
Description: The expansion of a cardiac muscle cell population by cell division.
Identifier: GO:0060038
Synonyms: cardiac myocyte proliferation; heart muscle cell proliferation
Parent terms: is a striated muscle cell proliferation; part of cardiac muscle tissue growth
Aspect: biological process
Evidence codes: IEA electronic annotation; ISS sequence or structural similarity

Genes annotated directly (4):
- DIPK2A (divergent protein kinase domain 2A): involved in, IEA
- BMP10 (bone morphogenetic protein 10): involved in, IEA
- TGFB2 (transforming growth factor beta 2): involved in, ISS; IEA
- NOTCH1 (notch receptor 1): involved in, IEA
